mitochondrion distribution
Xenopus tropicalis, Gene Ontology annotations

Any process that establishes the spatial arrangement of mitochondria between and within cells.

Identifier: GO:0048311
Synonyms: distribution of mitochondria; mitochondrial distribution
Parent terms: is a mitochondrion localization
Child terms with annotated genes: intracellular distribution of mitochondria (3); mitocytosis (1)
Aspect: biological process
Evidence codes: IBA biological aspect of ancestor; IEA electronic annotation

Genes annotated directly (1):
- dnm1l (dynamin 1-like): acts upstream of or within, IEA

Genes annotated directly: involved in, IBA (4):
- mtm1 (myotubularin 1)
- trak1 (trafficking protein, kinesin binding 1)
- hap1 (huntingtin-associated protein 1)
- trak2 (trafficking protein, kinesin binding 2)

Further genes annotated to more specific terms (3):
- cluh (clustered mitochondria (cluA/CLU1) homolog)
- epcip (exosomal polycystin 1 interacting protein)
- LOC100496989 (clustered mitochondria protein homolog)
